negative regulation of cellular senescence
Gallus gallus, Gene Ontology annotations

Any process that stops, prevents or reduces the frequency, rate or extent of cellular senescence.

Identifier: GO:2000773
Parent terms: is a negative regulation of cellular process; is a regulation of cellular senescence
Regulates: negatively regulates cellular senescence
Aspect: biological process
Evidence codes: IEA electronic annotation; ISS sequence or structural similarity

Genes annotated directly (1):
- YBX1 (Y-box binding protein 1): involved in, IEA; ISS

Genes annotated directly: involved in, IEA (12):
AKT3 CDK6 FBXO5 FZR1 MIF PLK2 RBL1 SIRT1 SLC6A6 TBX2 TERT TWIST1
